Gene set: OGG1
Species: Homo sapiens
Database: Harmonizome dataset Pathway Commons Protein-Protein Interactions
Description: 8-oxoguanine DNA glycosylase. This gene encodes the enzyme responsible for the excision of 8-oxoguanine, a mutagenic base byproduct which occurs as a result of exposure to reactive oxygen. The action of this enzyme includes lyase activity for chain cleavage. Alternative splicing of the C-terminal region of this gene classifies splice variants into two major groups, type 1 and type 2, depending on the last exon of the sequence. Type 1 alternative splice variants end with exon 7 and type 2 end with exon 8. All variants share the N-terminal region in common, which contains a mitochondrial targeting signal that is essential for mitochondrial localization. Many alternative splice variants for this gene have been described, but the full-length nature for every variant has not been determined. [provided by RefSeq, Aug 2008] (NCBI Entrez Gene Database, 4968)
Link: http://www.ncbi.nlm.nih.gov/gene/4968
Set type: interacting protein
Association: protein-protein associations from low-throughput or high-throughput protein-protein interaction data
Measurement: association by data aggregation

Genes (10):
- CHGB (chromogranin B)
- ERCC6 (ERCC excision repair 6, chromatin remodeling factor)
- ERCC8 (ERCC excision repair 8, CSA ubiquitin ligase complex subunit)
- LAMB1 (laminin subunit beta 1)
- PRKCA (protein kinase C alpha)
- RAD23B (RAD23 nucleotide excision repair protein B)
- SNRPF (small nuclear ribonucleoprotein polypeptide F)
- UBC (ubiquitin C)
- XPC (XPC complex subunit, DNA damage recognition and repair factor)
- XRCC1 (X-ray repair cross complementing 1)
